Organism: Homo sapiens
Source: TFLink, small-scale evidence

Targets (8):
- SPP1 (secreted phosphoprotein 1): inferred by curator [TFactS_via_DoRothea]; PMID 21276840, 22761861, 20965237, 21467818
- BGLAP (bone gamma-carboxyglutamate protein): inferred by curator [TRRUST]; PMID 10569470, 29087512
- IBSP (integrin binding sialoprotein): inferred by curator [TRRUST]; PMID 23485603, 29087512
- CDH2 (cadherin 2): inferred by curator [TRRUST]; PMID 29087512, 21730974
- BCL2 (BCL2 apoptosis regulator): inferred by curator [TRRUST]; PMID 29087512, 21730974
- ABCG2 (ATP binding cassette subfamily G member 2 (JR blood group)): inferred by curator [TRRUST]; PMID 21465479, 29087512
- SOD1 (superoxide dismutase 1): inferred by curator [TRRUST]; PMID 29087512, 22824755
- NKX3-1 (NK3 homeobox 1): inferred by curator [TRRUST]; PMID 29087512, 22848398

Transcription factor: MSX2 (msh homeobox 2)
